Rad2/XPG endonuclease family
Homo sapiens, HGNC gene groups

References: PMID:28704715, PMID:19020614, PMID:21172664.

Identifier: HGNC group 3423
Parent terms: subgroup of PIN-like domain superfamily

Members (4):
- ERCC5 (ERCC excision repair 5, endonuclease)
- EXO1 (exonuclease 1)
- FEN1 (flap structure-specific endonuclease 1)
- GEN1 (GEN1 structure-specific endonuclease)
